ZNF644 (Homo sapiens): relations recorded in curated interaction databases

ZNF644 interacts with ACVR1B (IntAct/BioGRID) [PMID 26496610]; ADNP (IntAct/BioGRID) [PMID 24981860, 26496610]; ADNP2 (BioGRID) [PMID 24981860, 33961781]; AGO2 (BioGRID) [PMID 33830389]; AHDC1 (BioGRID) [PMID 24981860]; APEX1 (BioGRID) [PMID 34079125]; APOBEC3D (IntAct/BioGRID) [PMID 28514442, 33961781]; ASF1A (BioGRID) [PMID 34079125]; ATP9A (IntAct/BioGRID) [PMID 26496610]; B2M (IntAct) [PMID 28169297]; BLTP3A (IntAct/BioGRID) [PMID 26496610]; CBX1 (IntAct/BioGRID) [PMID 24981860, 26496610, 27705803, 35271311]; CBX3 (IntAct/BioGRID) [PMID 24981860, 27705803, 33961781, 34079125]; CBX5 (IntAct/BioGRID) [PMID 24981860]; CBX6 (BioGRID) [PMID 33961781]; CCDC71 (BioGRID) [PMID 34780483]; CDC16 (IntAct/BioGRID) [PMID 28514442, 33961781]; CDY2A (BioGRID) [PMID 33961781]; CDY2B (BioGRID) [PMID 33961781]; CDYL (IntAct/BioGRID) [PMID 19061646, 26496610]; CENPA (BioGRID) [PMID 34079125]; CFAP184 (BioGRID) [PMID 33961781]; CHAF1A (BioGRID) [PMID 24981860]; CHAF1B (BioGRID) [PMID 24981860]; CHAMP1 (IntAct/BioGRID) [PMID 24981860, 26496610].
ZNF644 interacts with CHCHD1 (BioGRID) [PMID 32877691]; CHD4 (BioGRID) [PMID 32744500]; COIL (BioGRID) [PMID 34079125]; CSNK2B (BioGRID) [PMID 35271311]; CSPG4 (IntAct/BioGRID) [PMID 26496610]; CTBP1 (IntAct) [PMID 31041561]; CUL3 (BioGRID) [PMID 35563538]; DCAF4 (BioGRID) [PMID 37689310]; DHX40 (BioGRID) [PMID 34079125]; DNAJB5 (BioGRID) [PMID 33957083]; DNAJB6 (BioGRID) [PMID 33957083]; DNAJC17 (BioGRID) [PMID 33957083]; DSN1 (BioGRID) [PMID 24981860]; EGLN3 (BioGRID) [PMID 26972000]; EHMT1 (IntAct/BioGRID) [PMID 24981860, 26496610]; EHMT2 (IntAct/BioGRID) [PMID 24981860, 26496610, 27705803]; ELF1 (IntAct/BioGRID) [PMID 35140242]; ELF2 (IntAct/BioGRID) [PMID 35140242]; ELF4 (IntAct/BioGRID) [PMID 35140242]; ELF5 (IntAct/BioGRID) [PMID 35140242]; ELK3 (IntAct/BioGRID) [PMID 35140242]; ETV3 (IntAct/BioGRID) [PMID 35140242]; ETV7 (IntAct/BioGRID) [PMID 35140242]; F9 (IntAct/BioGRID) [PMID 28514442]; FBL (IntAct/BioGRID) [PMID 26186194, 28514442, 33961781].
ZNF644 interacts with FBXO38 (BioGRID) [PMID 30804394]; FBXW11 (BioGRID) [PMID 25515538]; FEV (IntAct/BioGRID) [PMID 35140242]; FOXJ2 (IntAct/BioGRID) [PMID 25609649]; GAGE2D (BioGRID) [PMID 33961781]; GAGE8 (BioGRID) [PMID 33961781]; GATA2 (IntAct/BioGRID) [PMID 35140242]; GTF3C4 (BioGRID) [PMID 33961781]; H2AZ1 (BioGRID) [PMID 35271311]; H2BC10 (BioGRID) [PMID 34079125]; H2BC21 (BioGRID) [PMID 35271311]; H2BC4 (BioGRID) [PMID 34079125]; H2BC6 (BioGRID) [PMID 34079125]; H2BC7 (BioGRID) [PMID 34079125]; H2BC8 (BioGRID) [PMID 34079125]; H3-3A (BioGRID) [PMID 33961781, 36089195]; H3-3B (BioGRID) [PMID 33961781, 36089195]; H3C1 (IntAct/BioGRID) [PMID 29568061, 33961781, 34079125, 36089195]; H3C10 (IntAct/BioGRID) [PMID 29568061, 33961781, 34079125, 36089195]; H3C11 (IntAct/BioGRID) [PMID 29568061, 33961781, 34079125, 36089195]; H3C12 (IntAct/BioGRID) [PMID 29568061, 33961781, 34079125, 36089195]; H3C2 (IntAct/BioGRID) [PMID 29568061, 33961781, 34079125, 36089195]; H3C3 (IntAct/BioGRID) [PMID 29568061, 33961781, 34079125, 36089195]; H3C4 (IntAct/BioGRID) [PMID 29568061, 33961781, 34079125, 36089195]; H3C6 (IntAct/BioGRID) [PMID 29568061, 33961781, 34079125, 36089195].
ZNF644 interacts with H3C7 (IntAct/BioGRID) [PMID 29568061, 33961781, 34079125, 36089195]; H3C8 (IntAct/BioGRID) [PMID 29568061, 33961781, 34079125, 36089195]; H4C1 (BioGRID) [PMID 30804502]; H4C11 (BioGRID) [PMID 30804502]; H4C12 (BioGRID) [PMID 30804502]; H4C13 (BioGRID) [PMID 30804502]; H4C14 (BioGRID) [PMID 30804502]; H4C15 (BioGRID) [PMID 30804502]; H4C16 (BioGRID) [PMID 30804502]; H4C2 (BioGRID) [PMID 30804502]; H4C3 (BioGRID) [PMID 30804502]; H4C4 (BioGRID) [PMID 30804502]; H4C5 (BioGRID) [PMID 30804502]; H4C6 (BioGRID) [PMID 30804502]; H4C8 (BioGRID) [PMID 30804502]; H4C9 (BioGRID) [PMID 30804502]; HDAC2 (BioGRID) [PMID 35271311]; HMGA1 (BioGRID) [PMID 35271311]; HNF4A (BIND/IntAct/BioGRID) [PMID 14988562, 35140242]; HNRNPR (IntAct/BioGRID) [PMID 30021884]; IL17RA (IntAct/BioGRID) [PMID 28514442]; IRF8 (IntAct/BioGRID) [PMID 35140242]; KLF12 (IntAct/BioGRID) [PMID 35140242]; KLF15 (IntAct/BioGRID) [PMID 35140242]; KLF16 (IntAct/BioGRID) [PMID 35140242].
ZNF644 interacts with KLF3 (IntAct/BioGRID) [PMID 35140242]; KLF6 (IntAct/BioGRID) [PMID 35140242]; KLF8 (IntAct/BioGRID) [PMID 35140242]; KLF9 (IntAct/BioGRID) [PMID 35140242]; L3MBTL1 (IntAct/BioGRID) [PMID 28514442, 33961781]; LHX1 (IntAct/BioGRID) [PMID 35140242]; LHX2 (IntAct/BioGRID) [PMID 35140242]; LHX3 (IntAct/BioGRID) [PMID 35140242]; LHX4 (IntAct/BioGRID) [PMID 35140242]; LRIF1 (BioGRID) [PMID 24981860]; LRWD1 (BioGRID) [PMID 31160578]; LZTS2 (IntAct/BioGRID) [PMID 28514442, 33961781]; MAD2L2 (BioGRID) [PMID 30154076]; MCC (BioGRID) [PMID 33961781]; MIER2 (IntAct/BioGRID) [PMID 26186194, 28514442, 33961781]; MINDY3 (IntAct/BioGRID) [PMID 26186194, 28514442, 33961781]; MIS12 (BioGRID) [PMID 24981860]; MYB (IntAct/BioGRID) [PMID 35140242]; MYOD1 (IntAct/BioGRID) [PMID 35140242]; NCAPH2 (IntAct/BioGRID) [PMID 28514442]; NEDD1 (IntAct/BioGRID) [PMID 26496610]; NFIA (IntAct/BioGRID) [PMID 35140242]; NFIB (IntAct/BioGRID) [PMID 35140242]; NFIC (IntAct/BioGRID) [PMID 35140242]; NFIX (IntAct/BioGRID) [PMID 35140242].
ZNF644 interacts with NHLH1 (IntAct/BioGRID) [PMID 35140242]; NOL10 (BioGRID) [PMID 35271311]; NOL4 (BioGRID) [PMID 33961781]; NSL1 (BioGRID) [PMID 24981860]; NUP43 (BioGRID) [PMID 37689310]; NXF1 (BioGRID) [PMID 22658674]; PARP1 (BioGRID) [PMID 34079125]; PARP16 (IntAct/BioGRID) [PMID 26496610]; PAX6 (IntAct/BioGRID) [PMID 35140242]; PAX7 (IntAct/BioGRID) [PMID 35140242]; PAX8 (IntAct/BioGRID) [PMID 35140242]; PAX9 (IntAct/BioGRID) [PMID 35140242]; PCGF6 (IntAct/BioGRID) [PMID 28514442, 33961781]; PIAS4 (BioGRID) [PMID 33961781]; PMF1 (BioGRID) [PMID 24981860]; PNMA2 (BioGRID) [PMID 33961781]; POGZ (BioGRID) [PMID 24981860]; POLR1E (BioGRID) [PMID 34079125]; POLR1G (BioGRID) [PMID 34079125]; PPAN (IntAct/BioGRID) [PMID 28514442, 33961781]; PRH1 (BioGRID) [PMID 24981860]; PRH2 (BioGRID) [PMID 24981860]; RARRES1 (BioGRID) [PMID 33961781]; RIGI (BioGRID) [PMID 32513696]; RLF (BioGRID) [PMID 24981860].
ZNF644 interacts with RNF4 (BioGRID) [PMID 29180619]; RPL18 (IntAct/BioGRID) [PMID 28514442, 33961781]; RPL28 (IntAct/BioGRID) [PMID 28514442]; RPS24 (BioGRID) [PMID 34079125]; SCAI (BioGRID) [PMID 24981860]; SGO1 (BioGRID) [PMID 24981860]; SIRT6 (IntAct/BioGRID) [PMID 28514442]; SKAP1 (IntAct/BioGRID) [PMID 26186194, 28514442, 33961781]; SLX4 (BioGRID) [PMID 37071664]; SNRNP40 (BioGRID) [PMID 37689310]; SOX15 (IntAct/BioGRID) [PMID 35140242]; SOX17 (IntAct/BioGRID) [PMID 35140242]; SOX2 (IntAct/BioGRID) [PMID 23667531, 35140242]; SSRP1 (BioGRID) [PMID 35271311]; SUV39H1 (IntAct/BioGRID) [PMID 28514442, 33961781]; SUV39H2 (IntAct/BioGRID) [PMID 26186194, 28514442, 33961781]; TBXT (IntAct/BioGRID) [PMID 35140242]; TCTN3 (IntAct/BioGRID) [PMID 26496610]; TDRKH (BioGRID) [PMID 33961781]; TEAD1 (IntAct/BioGRID) [PMID 35140242]; TERF2IP (BioGRID) [PMID 34079125]; TFAM (BioGRID) [PMID 32877691]; TIPARP (BioGRID) [PMID 35439318]; TLX1 (IntAct/BioGRID) [PMID 35140242]; TLX2 (IntAct/BioGRID) [PMID 35140242].
ZNF644 interacts with TLX3 (IntAct/BioGRID) [PMID 35140242]; TRIM28 (BioGRID) [PMID 35271311]; TRIM52 (BioGRID) [PMID 33961781]; USF1 (IntAct/BioGRID) [PMID 26496610]; VSX1 (IntAct/BioGRID) [PMID 35140242]; WIZ (IntAct/BioGRID) [PMID 24981860, 26496610]; XAGE2 (IntAct/BioGRID) [PMID 28514442, 33961781]; XAGE3 (IntAct/BioGRID) [PMID 28514442, 33961781]; YBEY (BioGRID) [PMID 24981860]; YTHDC1 (BioGRID) [PMID 34048709]; YY1 (IntAct/BioGRID) [PMID 35140242, 35271311]; ZMYM2 (IntAct/BioGRID) [PMID 26496610, 32891193]; ZNF223 (IntAct/BioGRID) [PMID 28514442, 33961781]; ZNF280D (BioGRID) [PMID 24981860]; ZNF281 (IntAct/BioGRID) [PMID 26496610]; ZNF292 (BioGRID) [PMID 24981860]; ZNF324B (IntAct/BioGRID) [PMID 28514442, 33961781]; ZNF330 (BioGRID) [PMID 34079125]; ZNF383 (BioGRID) [PMID 33961781]; ZNF462 (IntAct/BioGRID) [PMID 27705803, 28514442, 33961781]; ZRANB2 (BioGRID) [PMID 22939629].